Gerbera hybrid cultivar: curated Gene Ontology annotations
Source: UniProt-GOA
Evidence codes: IDA direct assay; IPI physical interaction

identical protein binding (molecular function, GO:0042802)
- grcd5 (Agamous-like MADS-box protein AGL9 homolog): enables, IPI with UniProtKB:D2T2F9 PMID:20579338

oxidoreductase activity, acting on paired donors, with oxidation of a pair of donors resulting in the reduction of molecular oxygen to two molecules of water (molecular function, GO:0016717)
- CYP93B2 (Cytochrome P450 93B2): enables, IDA PMID:10652133

protein binding (molecular function, GO:0005515)
- gdef1 (MADs-box protein, GDEF1): enables, IPI with UniProtKB:Q9ZS26 PMID:20579338
- gsqua1 (MADS-box protein, GSQUA1): enables, IPI with UniProtKB:D2T2F8 PMID:20579338
- grcd4 (GRCD4 protein): enables, IPI with UniProtKB:D2T2F9 PMID:20579338; enables, IPI with UniProtKB:Q6EUV6 PMID:20579338; enables, IPI with UniProtKB:Q6EUV7 PMID:20579338
- grcd1 (MADS box protein): enables, IPI with UniProtKB:Q9ZS29 PMID:20579338; enables, IPI with UniProtKB:Q9ZS30 PMID:20579338
- grcd5: enables, IPI with UniProtKB:D2T2F8 PMID:20579338; enables, IPI with UniProtKB:D2T2G0 PMID:20579338; enables, IPI with UniProtKB:Q6EUV6 PMID:20579338
- gdef2 (MADS-box protein, GDEF2): enables, IPI with UniProtKB:Q9ZS26 PMID:20579338
- gaga1 (Floral homeotic protein AGAMOUS): enables, IPI with UniProtKB:D2T2F9 PMID:20579338; enables, IPI with UniProtKB:Q6EUV7 PMID:20579338; enables, IPI with UniProtKB:Q9FST1 PMID:20579338
- grcd3 (MADS domain protein): enables, IPI with UniProtKB:D2T2F8 PMID:20579338; enables, IPI with UniProtKB:D2T2F9 PMID:20579338
- gglo1 (MADS-box protein, GGLO1): enables, IPI with UniProtKB:Q9ZS27 PMID:20579338; enables, IPI with UniProtKB:Q9ZS28 PMID:20579338
- gsqua2 (GSQUA2 protein): enables, IPI with UniProtKB:D2T2F9 PMID:20579338
- grcd2 (MADS domain protein): enables, IPI with UniProtKB:Q9ZS30 PMID:20579338; enables, IPI with UniProtKB:D2T2F8 PMID:20579338; enables, IPI with UniProtKB:D2T2F9 PMID:20579338
- GAGA2 (Floral homeotic protein AGAMOUS): enables, IPI with UniProtKB:D2T2F8 PMID:20579338; enables, IPI with UniProtKB:D2T2F9 PMID:20579338; enables, IPI with UniProtKB:Q6EUV7 PMID:20579338

flavone biosynthetic process (biological process, GO:0051553)
- CYP93B2: involved in, IDA PMID:10652133
